Organism: Homo sapiens
Source: GTRD 20.06 (part 4 of 4)
Method: at least one ChIP-seq meta-cluster of the factor in the promoter, -1000 to +100 bp from the transcription start site

Bound genes, continued:
RCC1, RCCD1, RCE1, RCHY1, RCN2, RCOR3, RDH10, RDH10-AS1, RDH13, RECQL4, RECQL5, REEP3, REEP4, REEP6, REL, REL-DT, RELA, RENBP, REPIN1, REPS2, RER1, RERE, RERG, RESF1, RETREG1,
RETREG2, RETREG3, RETSAT, REV1, REXO2, REXO5, RFC1, RFC2, RFC3, RFC4, RFC5, RFESD, RFK, RFNG, RFTN1, RFWD3, RFX1, RFX2, RFX3, RFXANK, RFXAP, RGL1, RGL2, RGL3, RGN,
RGP1, RGS10, RGS12, RGS19, RGS3, RGS6, RGS9, RGSL1, RHBDD2, RHBDF2, RHEB, RHNO1, RHOA, RHOB, RHOBTB2, RHOBTB3, RHOC, RHOG, RHOH, RHOJ, RHOQ, RHOT2, RHPN1, RHPN1-AS1, RIBC1,
RIC8B, RICTOR, RIDA, RIGI, RILP, RIMOC1, RIN2, RIN3, RIOK1, RIOK2, RIOK3, RIOX2, RIPK1, RIPK4, RIPOR1, RIPOR3, RITA1, RMC1, RMDN1, RMDN2, RMDN3, RMI1, RMI2, RMND1, RMND5A,
RMND5B, RMP24, RN7SKP175, RN7SKP202, RN7SL1, RN7SL101P, RN7SL105P, RN7SL145P, RN7SL183P, RN7SL2, RN7SL211P, RN7SL326P, RN7SL346P, RN7SL381P, RN7SL521P, RN7SL592P, RN7SL688P, RN7SL704P, RN7SL736P, RN7SL737P, RN7SL812P, RNA5SP146, RNA5SP152, RNA5SP155, RNA5SP160,
RNA5SP21, RNA5SP274, RNA5SP283, RNA5SP371, RNA5SP429, RNA5SP481, RNA5SP74, RNA5SP82, RNA5SP85, RNASEH1, RNASEH1-DT, RNASEH2C, RNASET2, RND3, RNF10, RNF103, RNF103-CHMP3, RNF113A, RNF126P1, RNF13, RNF139, RNF139-DT, RNF14, RNF141, RNF144B,
RNF145, RNF149, RNF150, RNF152, RNF157, RNF166, RNF167, RNF168, RNF183, RNF19A, RNF19B, RNF20, RNF207, RNF208, RNF212, RNF213-AS1, RNF216P1, RNF220, RNF222, RNF224, RNF227, RNF31, RNF34, RNF38, RNF4,
RNF40, RNF41, RNF43, RNF44, RNF6, RNF8, RNFT1, RNFT1-DT, RNFT2, RNGTT, RNH1, RNMT, RNPEP, RNPEPL1, RNU1-123P, RNU1-19P, RNU12, RNU4-32P, RNU4-68P, RNU4-88P, RNU4-9P, RNU4ATAC, RNU4ATAC6P, RNU5E-6P, RNU6-1013P,
RNU6-1105P, RNU6-1138P, RNU6-1158P, RNU6-1227P, RNU6-1276P, RNU6-1300P, RNU6-1312P, RNU6-163P, RNU6-174P, RNU6-180P, RNU6-189P, RNU6-2, RNU6-243P, RNU6-461P, RNU6-590P, RNU6-665P, RNU6-7, RNU6-813P, RNU6-925P, RNU6-928P, RNU6-993P, RNU6ATAC, RNU7-160P, RNU7-195P, RNU7-27P,
RNU7-54P, RNU7-73P, RNVU1-14, RNVU1-15, RNVU1-27, RNVU1-31, RNY3P4, RNY4P14, RO60, ROBO3, ROBO4, ROCK2, ROGDI, ROM1, ROR2, RORC, RP1, RPAIN, RPAP1, RPAP2, RPAP3, RPE, RPF1, RPF2, RPGRIP1L,
RPH3AL, RPIA, RPL10, RPL10P5, RPL10P8, RPL12, RPL13, RPL13A, RPL13P5, RPL14, RPL15, RPL17, RPL17-C18orf32, RPL18, RPL18A, RPL19P14, RPL22, RPL22L1, RPL23A, RPL23AP79, RPL24, RPL24P2, RPL26P8, RPL27, RPL27A,
RPL29, RPL3, RPL30, RPL31, RPL32, RPL32P3, RPL32P30, RPL35, RPL35AP10, RPL36, RPL36AL, RPL36AP21, RPL37, RPL37A, RPL37A-DT, RPL37P11, RPL38, RPL3P4, RPL4, RPL5P24, RPL5P7, RPL6, RPL7, RPL7AP82, RPL7P30,
RPL9, RPLP0P2, RPLP2, RPP25L, RPP38, RPP38-DT, RPP40, RPRD1B, RPRD2, RPS10, RPS10-NUDT3, RPS13, RPS14, RPS14P10, RPS15A, RPS15AP29, RPS16, RPS17, RPS17P10, RPS18, RPS18P3, RPS19, RPS19BP1, RPS20P23, RPS20P25,
RPS21, RPS21-DT, RPS27, RPS27A, RPS29, RPS2P37, RPS3, RPS3A, RPS3AP22, RPS5, RPS6, RPS6KA1, RPS6KA2, RPS6KB2, RPS6KL1, RPS7, RPS8, RPUSD1, RRAD, RRAS, RRBP1, RRM2B, RRN3, RRP1, RRP12,
RRP15, RRP1B, RRP8, RRP9, RSAD1, RSBN1, RSBN1L, RSL1D1, RSL24D1, RSPH14, RSPH3, RSRP1, RSU1, RTCB, RTEL1, RTEL1-TNFRSF6B, RTF1, RTF2, RTKN, RTKN2, RTL10, RTL5, RTL6, RTL8C, RTN2,
RTN3, RTN4, RUBCN, RUBCNL, RUFY1, RUFY1-AS1, RUMY1, RUNDC3A, RUNX2, RUSC1, RUSC1-AS1, RUSF1, RUSF1-DT, RUVBL1, RWDD2B, RXFP4, RXRB, RYK, S100A10, S100A11, S100A14, S100A16, S100A4, S100A7, S100A7A,
S100PBP, SAC3D1, SACK1A, SACK1A-AS1, SACK1E, SACK1G, SACK1H, SACM1L, SAE1, SAFB, SAFB2, SAILR, SAMD11, SAMD13, SAMD4B, SAMD8, SAMHD1, SAMM50, SAMTOR, SAP18, SAP30, SAP30-DT, SAP30BP, SAPCD2, SAR1A,
SAR1B, SARAF, SARS1, SART1, SAT2, SATB2, SATB2-AS1, SAXO5, SAXO6, SBDS, SBF1, SBF2, SBK2, SBNO1, SBNO1-AS1, SBNO2, SCAANT1, SCAI, SCAMP1, SCAMP1-AS1, SCAMP4, SCAND1, SCAP, SCAPER, SCARA5,
SCARB1, SCARF1, SCARF2, SCARNA13, SCARNA16, SCARNA17, SCAT8, SCD, SCFD1, SCFD2, SCGB1D2, SCLT1, SCMH1, SCMH1-DT, SCN4B, SCNN1A, SCNN1D, SCNN1G, SCO1, SCO2, SCOC, SCRIB, SCUBE1, SCUBE1-AS1, SCUBE2,
SCYL3, SDAD1, SDAD1-AS1, SDC1, SDC4, SDCBP2, SDE2, SDHA, SDHAF1, SDHAF2, SDHAF3, SDHAF4, SDHAP1, SDHAP2, SDHAP3, SDHB, SDHD, SDK2, SDR16C5, SDR39U1, SDSL, SEC11A, SEC14L1, SEC14L2, SEC14L4,
SEC14L5, SEC1P, SEC22A, SEC22B, SEC22C, SEC23A, SEC23A-AS1, SEC23IP, SEC24A, SEC24B, SEC24B-AS1, SEC24C, SEC31A, SEC61A1, SEC61G, SEC61G-DT, SEC63, SECISBP2, SECISBP2L, SECTM1, SEH1L, SEL1L, SEL1L2, SELENBP1, SELENOH,
SELENOI, SELENOM, SELENON, SELENOOLP, SELENOP, SELENOS, SELENOT, SELENOW, SEMA3B, SEMA3C, SEMA3F, SEMA4B, SEMA4C, SEMA4D, SEMA4F, SEMA5B, SEMA6A, SEMA6B, SEMA6C, SEMA6D, SENP1, SENP2, SENP5, SENP6, SENP7,
SENP8, SEPSECS, SEPTIN1, SEPTIN11, SEPTIN2, SEPTIN5, SEPTIN7-DT, SEPTIN8, SEPTIN9, SERBP1, SERF2, SERGEF, SERHL, SERINC1, SERINC2, SERINC4, SERP1, SERP2, SERPINA1, SERPINA11, SERPINB1, SERPINB6, SERPINB9, SERPINF1, SERPINH1,
SERTAD1, SERTAD2, SERTAD3, SERTAD3-AS1, SESN1, SETD1A, SETD2, SETD4, SETD5, SETD6, SETD9, SETDB1, SETDB2, SETX, SF3A2, SF3A3, SF3B1, SF3B2, SF3B3, SF3B4, SF3B5, SF3B6, SFI1, SFMBT2, SFSWAP,
SFT2D1, SFT2D2, SFT2D3, SFTA2, SFXN3, SFXN4, SGCA, SGF29, SGK1, SGK3, SGMS2, SGO1, SGO2, SGSM2, SGTA, SH2B1, SH2B3, SH2D2A, SH2D3C, SH3BGR, SH3BP2, SH3D19, SH3GL1, SH3KBP1, SH3PXD2A,
SH3RF1, SH3TC1, SH3TC2-DT, SH3YL1, SHANK2, SHARPIN, SHB, SHBG, SHC1, SHC4, SHCBP1L, SHISA5, SHKBP1, SHLD2, SHLD3, SHMT1, SHMT2, SHOC2, SHPRH, SHQ1, SHROOM3, SHTN1, SIAE, SIDT2, SIGIRR,
SIGMAR1, SIK3, SIKE1, SIL1, SIPA1, SIPA1L3, SIRAL2, SIRPB2, SIRT1, SIRT2, SIRT3, SIRT5, SIRT6, SIRT7, SIVA1, SIX2, SKA1, SKA3, SKAP2, SKI, SKIC2, SKIC3, SKIC8, SKIL, SKP2,
SLA, SLAIN2, SLAMF1, SLC10A3, SLC11A2, SLC12A2, SLC12A2-DT, SLC12A5, SLC12A5-AS1, SLC12A6, SLC12A7, SLC15A3, SLC16A1, SLC16A3, SLC16A5, SLC16A6, SLC16A7, SLC17A9, SLC19A1, SLC19A2, SLC19A3, SLC1A4, SLC1A5, SLC20A2, SLC22A11,
SLC22A15, SLC22A23, SLC22A31, SLC22A5, SLC22A8, SLC24A1, SLC25A1, SLC25A12, SLC25A16, SLC25A19, SLC25A20, SLC25A21, SLC25A22, SLC25A25, SLC25A29, SLC25A30, SLC25A32, SLC25A35, SLC25A36, SLC25A40, SLC25A42, SLC25A44, SLC25A45, SLC25A46, SLC25A5,
SLC25A5-AS1, SLC25A51, SLC25A6, SLC26A1, SLC26A6, SLC27A2, SLC27A4, SLC27A5, SLC28A1, SLC28A2-AS1, SLC28A3, SLC29A1, SLC2A1, SLC2A3, SLC2A4, SLC2A4RG, SLC2A8, SLC2A9-AS1, SLC30A5, SLC30A6, SLC30A6-DT, SLC30A7, SLC31A1, SLC31A2, SLC33A2,
SLC34A1, SLC35A2, SLC35A4, SLC35B1, SLC35B2, SLC35B3, SLC35B4, SLC35C1, SLC35D4, SLC35E1, SLC35E3, SLC35E4, SLC35F5, SLC35F6, SLC35H1, SLC37A1, SLC37A2, SLC37A3, SLC37A4, SLC38A1, SLC38A10, SLC38A11, SLC38A12, SLC38A2, SLC38A2-AS1,
SLC38A4-AS1, SLC38A5, SLC38A6, SLC38A9, SLC39A1, SLC39A10, SLC39A13, SLC39A4, SLC39A6, SLC39A7, SLC39A8, SLC3A1, SLC3A2, SLC40A1, SLC41A3, SLC41A3-AS1, SLC43A2, SLC44A1, SLC44A2, SLC44A4, SLC45A4, SLC46A2, SLC47A1, SLC48A1, SLC49A3,
SLC49A4, SLC4A2, SLC4A7, SLC50A1, SLC52A2, SLC5A5, SLC5A6, SLC5A9, SLC60A2, SLC60A2-DT, SLC66A1, SLC67A1, SLC68A1, SLC6A12, SLC6A14, SLC6A17, SLC6A6, SLC75A1, SLC7A2, SLC7A5, SLC7A6, SLC7A6OS, SLC8A3, SLC8B1, SLC9A2,
SLC9A3-OT1, SLC9A5, SLC9A6, SLC9A8, SLC9B1, SLC9D1, SLCO2A1, SLCO2B1, SLCO3A1, SLCO4A1, SLF1, SLF2, SLFNL1-AS1, SLIT3, SLTM, SLU7, SLX4, SLX4IP, SMAD1, SMAD1-AS2, SMAD2, SMAD3, SMAD3-AS1, SMAD4, SMAD5,
SMAD6, SMAD9, SMARCA2, SMARCA4, SMARCA5, SMARCAD1, SMARCAD1-DT, SMARCAL1, SMARCC1, SMARCC2, SMARCD1, SMARCD2, SMBD1P, SMC1A, SMC2, SMC5, SMCR8, SMG1, SMG1P3, SMG5, SMG7, SMG7-AS1, SMG9, SMIM1, SMIM10L1,
SMIM10L2A, SMIM12, SMIM13, SMIM14, SMIM14-DT, SMIM15, SMIM19, SMIM2-AS1, SMIM20, SMIM26, SMIM29-AS1, SMIM30, SMIM35, SMIM43, SMPD1, SMPD4, SMPD4BP, SMR3A, SMR3B, SMTN, SMTNL1, SMTNL2, SMUG1, SNAI1, SNAP23,
SNAP29, SNAP47, SNAPC1, SNAPC2, SNAPC3, SNAPC5, SNCAIP-AS3, SNCG, SND1, SNED1, SNF8, SNHG1, SNHG10, SNHG11, SNHG15, SNHG17, SNHG20, SNHG21, SNHG25, SNHG32, SNHG4, SNHG7, SNHG8, SNORA11B, SNORA14B,
SNORA21, SNORA24, SNORA26, SNORA41B, SNORA50C, SNORA84, SNORD104, SNORD13, SNORD15A, SNORD25, SNORD26, SNORD27, SNORD38A, SNORD38B, SNORD3G, SNORD43, SNORD48, SNORD58B, SNORD59A, SNORD84, SNORD95, SNRK, SNRNP25, SNRNP35, SNRNP70,
SNRPA, SNRPA1, SNRPA1-DT, SNRPB, SNRPB2, SNRPD1, SNRPD3, SNRPE, SNRPF, SNRPF-DT, SNTA1, SNTG2, SNU13, SNW1, SNX10, SNX11, SNX12, SNX14, SNX17, SNX22, SNX24, SNX25, SNX27, SNX29, SNX3,
SNX30, SNX30-DT, SNX31, SNX33, SNX4, SNX6, SNX7, SNX8, SNX9, SOCS2, SOCS4, SOD2, SOHLH1, SORBS1, SORL1, SORT1, SOS1, SOX12, SOX13, SOX2-OT, SOX6, SOX8, SOX9-AS1, SP1, SP140L,
SP3, SP6, SP7, SPA17, SPAAR, SPACA4, SPACA9, SPAG1, SPAG17, SPAG4, SPAG7, SPAG8, SPAG9, SPAST, SPATA2, SPATA24, SPATA3, SPATA33, SPATA4, SPATA7, SPATC1, SPATS2, SPCS1, SPCS2, SPDL1,
SPECC1L, SPECC1L-ADORA2A, SPEG, SPEN, SPG11, SPHK1, SPHK2, SPICE1, SPICP4, SPIDR, SPIN1, SPINK4, SPINT1, SPINT1-AS1, SPIRE2, SPMAP2, SPMIP10, SPMIP6, SPNS1, SPNS2, SPOCD1, SPOCK2, SPON2, SPOP, SPOPL,
SPPL2A, SPPL3, SPR, SPRED1, SPRED2, SPRED3, SPRING1, SPRR1B, SPRTN, SPRY1, SPRY2, SPRY4, SPRYD3, SPSB1, SPSB3, SPTAN1, SPTBN4, SPTLC1, SPTLC2, SPTY2D1, SQLE, SQLE-DT, SQOR, SQSTM1, SRA1,
SRBD1, SRCAP-AS1, SRD5A1, SRD5A3-AS1, SREBF1, SREBF2, SRFBP1, SRGAP2, SRGAP3, SRI, SRP14, SRP14-DT, SRP19, SRP68, SRPK2, SRPRA, SRRD, SRRM1, SRRM2, SRRM2-AS1, SRRM5, SRRT, SRSF1, SRSF10, SRSF2,
SRSF3, SRSF4, SRSF5, SRSF6, SRXN1, SS18, SSBP3, SSBP4, SSH3, SSNA1, SSPN, SSPOP, SSR2, SSR3, SSR4P1, SSTR2, SSTR5, SSTR5-AS1, SSU72, SSU72-AS1, SSUH2, ST13, ST14, ST20, ST20-MTHFS,
ST3GAL1, ST3GAL2, ST3GAL4, ST3GAL5, ST6GALNAC2, ST6GALNAC4, ST7L, ST8SIA5, STAG1, STAG1-DT, STAG2, STAG3L4, STAM, STAM-DT, STAP2, STARD10, STARD3, STARD4, STARD5, STAT1, STAT5A, STAT6, STAU1, STC2, STEAP3,
STEAP4, STEEP1, STIM1, STIM2, STIM2-AS1, STIP1, STK10, STK11, STK11IP, STK16, STK17B, STK24, STK25, STK26, STK3, STK35, STK38L, STK4, STK4-DT, STK40, STKLD1, STMN3, STMP1, STN1, STOML1,
STOX2, STPG1, STPG2, STRA6, STRADA, STRADB, STRC, STRN, STRN3, STRN4, STS, STUB1, STX10, STX12, STX16, STX16-NPEPL1, STX18, STX18-AS1, STX2, STX4, STX8, STXBP1, STXBP2, STXBP3, STXBP5,
STXBP5-AS1, STYK1, STYX, STYXL1, SUCLA2, SUCLA2-AS1, SUCO, SUFU, SUGT1P3, SULF1, SULF2, SULT1A1, SULT1A2, SULT1C2, SULT1C4, SULT2B1, SUMF2, SUMO2, SUN1, SUN2, SUPT20H, SUPT3H, SUPT4H1, SUPT5H, SUPV3L1,
SURF1, SURF2, SURF4, SURF6, SUSD2, SUSD6, SUV39H2, SUZ12, SVBP, SWAP70, SWT1, SYAP1, SYBU, SYCE2, SYCE3, SYDE2, SYF2, SYK, SYMPK, SYNE2, SYNE3-AS1, SYNGAP1, SYNGR2, SYNGR3, SYNJ2,
SYNJ2BP, SYNJ2BP-COX16, SYNPO2L, SYNRG, SYPL1, SYS1, SYS1-DBNDD2, SYT1, SYT12, SYT17, SYT5, SYT7, SYT8, SYTL2, SYVN1, SZRD1, SZT2, TAB1, TAB3, TACC2, TACC3, TACO1, TACR1-AS1, TADA3, TAF10,
TAF11, TAF12, TAF13, TAF1B, TAF1C, TAF1D, TAF2, TAF5, TAF7, TAF9, TAFA2, TAFA4, TAFA5, TAFAZZIN, TAGAP-AS1, TAGLN2, TALDO1, TANAR, TANC1, TANC2, TANGO6, TANK, TARBP2, TARS1, TARS3,
TASOR2, TAT, TAT-AS1, TATDN1, TATDN3, TAX1BP1-AS1, TAX1BP3, TBC1D1, TBC1D10A, TBC1D12, TBC1D14, TBC1D16, TBC1D22A, TBC1D23, TBC1D25, TBC1D28, TBC1D2B, TBC1D31, TBC1D3P1-DHX40P1, TBC1D3P2, TBC1D4, TBC1D5, TBC1D8, TBC1D8-AS1, TBC1D9B,
TBCA, TBCCD1, TBCD, TBCK, TBK1, TBKBP1, TBL1X, TBL1XR1, TBL3, TBP, TBPL1, TBX18, TBX2, TBX6, TC2N, TCAF1, TCAP, TCEA2, TCEA3, TCEANC, TCEANC2, TCERG1, TCF19, TCF25, TCF4,
TCF7, TCF7L1, TCF7L2, TCHHL1, TCIRG1, TCTA, TCTN1, TCTN3, TDG, TDP1, TDP2, TDRD1, TDRD3, TDRD5, TDRD7, TDRKH-AS1, TEAD2, TEAD3, TEAD4, TEC, TECPR1, TECPR2, TEDC2, TEF, TEK,
Telomerase-vert, TEN1, TEN1-CDK3, TENT2, TENT4A, TENT5B, TEP1, TEPSIN, TERC, TERT, TES, TESK1, TESMIN, TET3, TEX10, TEX2, TEX22, TEX26-AS2, TEX47, TEX9, TFAP2A, TFAP2C, TFB1M, TFB2M, TFEC,
TFF1, TFF2, TFF3, TFG, TFIP11, TFIP11-DT, TFPI, TFPI2, TFPT, TFR2, TFRC, TG, TGFA, TGFB3, TGFBI, TGFBR2, TGFBRAP1, TGIF1, TGIF2, TGM2, TH, THADA, THAP1, THAP11, THAP12,
THAP4, THAP5, THAP6, THAP9, THAP9-AS1, THBD, THBS1, THBS2, THBS3, THBS3-AS1, THBS4, THEM4, THEM6, THOC5, THOC7, THOP1, THRAP3, THRB, THRSP, THSD1, THSD4, THUMPD3, THUMPD3-AS1, THY1, TIA1,
TIAL1, TICAM1, TICRR, TIGAR, TIGD1, TIGD3, TIGD4, TIGD5, TIGD7, TIMM10B, TIMM13, TIMM17B, TIMM21, TIMM23, TIMM23B, TIMM44, TIMM50, TIMM8B, TIMM9, TIMMDC1, TINAGL1, TINF2, TIPARP, TIPIN, TJP1,
TJP2, TJP3, TK1, TK2, TKFC, TKT, TLCD1, TLCD3B, TLE1, TLE3, TLE4, TLE6, TLL2, TLN1, TLN2, TLN2-AS2, TM2D3, TM4SF1, TM4SF19-AS1, TM7SF2, TM7SF3, TM9SF2, TM9SF3, TMA16, TMA7,
TMA7B, TMBIM4, TMBIM6, TMC6, TMC8, TMCC1, TMCC1-DT, TMCC2, TMED1, TMED10, TMED2, TMED3, TMED7, TMED7-TICAM2, TMED9, TMEM101, TMEM102, TMEM105, TMEM106B, TMEM106C, TMEM11, TMEM11-DT, TMEM115, TMEM116, TMEM117,
TMEM120A, TMEM120B, TMEM121, TMEM121B, TMEM123, TMEM123-DT, TMEM126A, TMEM126B, TMEM127, TMEM128, TMEM129, TMEM131, TMEM131L, TMEM132A, TMEM132E, TMEM132E-DT, TMEM141, TMEM144, TMEM14A, TMEM14B, TMEM14B-DT, TMEM14C, TMEM150A, TMEM154, TMEM161A,
TMEM161B, TMEM161B-DT, TMEM165, TMEM167A, TMEM167B, TMEM167B-DT, TMEM170A, TMEM171, TMEM175, TMEM179B, TMEM18, TMEM18-DT, TMEM183A, TMEM184A, TMEM184B, TMEM184B-AS1, TMEM184C, TMEM186, TMEM191A, TMEM198, TMEM198B, TMEM203, TMEM204, TMEM208, TMEM209,
TMEM210, TMEM214, TMEM216, TMEM219, TMEM222, TMEM223, TMEM229B, TMEM230, TMEM231, TMEM232, TMEM234, TMEM238L, TMEM242, TMEM245, TMEM250, TMEM253, TMEM254, TMEM255B, TMEM258, TMEM259, TMEM26, TMEM266, TMEM268, TMEM30A-DT, TMEM38B,
TMEM39A, TMEM40, TMEM41B, TMEM44, TMEM51, TMEM51-AS2, TMEM52, TMEM52B, TMEM53, TMEM59, TMEM60, TMEM62, TMEM63B, TMEM65, TMEM67, TMEM69, TMEM70, TMEM72-AS1, TMEM79, TMEM86A, TMEM87A, TMEM87B, TMEM9, TMEM91, TMEM94,
TMEM97, TMEM98, TMEM9B, TMOD3, TMPOP2, TMPRSS11F, TMPRSS13, TMPRSS3, TMPRSS4, TMPRSS6, TMPRSS9, TMSB4X, TMT1A, TMT1B, TMTC2, TMTC3, TMUB1, TMX1, TMX3, TMX4, TNC, TNFAIP1, TNFAIP2, TNFRSF10A, TNFRSF10A-DT,
TNFRSF10C, TNFRSF11A, TNFRSF12A, TNFRSF13C, TNFRSF18, TNFSF10, TNFSF13, TNFSF9, TNIK, TNIP1, TNIP2, TNK2, TNKS2, TNKS2-DT, TNPO1, TNPO2, TNPO3, TNRC18, TNRC6A, TNRC6B, TNRC6C, TNS1, TNS2, TNS2-AS1, TNS3,
TOB1, TOB1-AS1, TOB2, TOGARAM1, TOLLIP, TOLLIP-DT, TOM1, TOM1L1, TOM1L2, TOMM20, TOMM20L, TOMM34, TOMM40, TOMM40L, TOMM5, TOMM6, TONSL, TOP1MT, TOP2A, TOP2B, TOP3A, TOP6BL, TOPBP1, TOR1A, TOR1AIP1,
TOR1AIP2, TOR2A, TOR4A, TOX4, TP53, TP53BP1, TP53I11, TP53I3, TP53INP1, TP53INP2, TPD52, TPD52L1, TPD52L2, TPI1P2, TPK1, TPM1, TPM3, TPM3P9, TPM4, TPMT, TPP1, TPPP3, TPR, TPRA1, TPRG1,
TPRG1L, TPRKB, TPRN, TPSG1, TPSP1, TPSP2, TPT1, TPTE2-AS1, TPX2, TRA2A, TRABD, TRABD-AS1, TRAC, TRADD, TRAF1, TRAF2, TRAF3, TRAF3IP2, TRAF4, TRAF7, TRAFD1, TRAJ59, TRAK1, TRAK2, TRAM1,
TRAPPC1, TRAPPC10, TRAPPC12, TRAPPC13, TRAPPC14, TRAPPC3, TRAPPC6A, TRAPPC8, TRAPPC9, TRBV7-2, TRBV7-3, TRCR1, TRDD3, TREX2, TRGV7, TRGV9, TRIB1, TRIB2, TRIB3, TRIM14, TRIM16, TRIM2, TRIM23, TRIM25, TRIM26,
TRIM27, TRIM29, TRIM31, TRIM32, TRIM33, TRIM36, TRIM39, TRIM4, TRIM41, TRIM47, TRIM52, TRIM56, TRIM59, TRIM59-IFT80, TRIM61, TRIM65, TRIM69, TRIM75, TRIOBP, TRIP10, TRIP11, TRIP12, TRIP13, TRIP4, TRIP6,
TRIQK, TRIR, TRIT1, TRMO, TRMT10A, TRMT11, TRMT112, TRMT1L, TRMT2A, TRMT44, TRMT5, TRMT6, TRMT61A, TRMT61B, TRMT9B, TRMU, TRNAU1AP, TRNT1, TRPC4AP, TRPC6, TRPM4, TRPV3, TRRAP, TRUB2, TSACC,
TSC1, TSC2, TSC22D3, TSEN2, TSFM, TSG101, TSGA10, TSHB, TSLIG1, TSLIG3C, TSN, TSNAX, TSNAX-DISC1, TSNAX-DT, TSPAN1, TSPAN13, TSPAN14, TSPAN18, TSPAN31, TSPAN4, TSR1, TSR3, TSSC4, TSSK3, TSSK6,
TSTD1, TTBK2, TTC1, TTC12, TTC12-DT, TTC14, TTC14-DT, TTC21A, TTC21B, TTC23, TTC23L, TTC23L-AS1, TTC27, TTC28-AS1, TTC3, TTC31, TTC32, TTC33, TTC38, TTC39A, TTC39A-AS1, TTC39B, TTC39C, TTC41P, TTC7A,
TTC7B, TTF2, TTI1, TTI2, TTK, TTLL1, TTLL11, TTLL12, TTLL13, TTLL4, TTLL5, TTLL7, TTLL8, TTLL9, TTYH1, TTYH3, TUBA1A, TUBA1B, TUBA1C, TUBA4A, TUBB, TUBB6, TUBB8P3, TUBB8P7, TUBG1,
TUBG2, TUFT1, TULP3, TUSC1, TUSC2, TUT1, TUT7, TWF1, TWIST1, TWNK, TXLNG, TXNDC11, TXNDC15, TXNDC17, TXNDC9, TXNIP, TXNRD1, TXNRD2, TYK2, TYMS, TYRO3, TYSND1, TYW1, TYW2, TZMP1,
U2AF1L4, U2SURP, U2SURP-AS1, U47924.2, U62317.1, UACA, UAP1, UAP1L1, UBA2, UBA52, UBA6, UBA6-DT, UBA7, UBAC1, UBAC2, UBAC2-AS1, UBALD2, UBAP2L, UBB, UBC, UBE2B, UBE2D2, UBE2D3, UBE2E1, UBE2E2,
UBE2E2-DT, UBE2E3, UBE2F, UBE2F-SCLY, UBE2G1, UBE2H, UBE2I, UBE2I-AS1, UBE2J2, UBE2K, UBE2M, UBE2Q1, UBE2Q2P1, UBE2T, UBE2V1, UBE2V2, UBE2W, UBE2Z, UBE3B, UBE3C, UBE3D, UBE4A, UBFD1, UBL7, UBL7-DT,
UBLCP1, UBN1, UBN2, UBQLN1, UBQLN4, UBR4, UBR5, UBR7, UBTF, UBXN1, UBXN11, UBXN2A, UBXN4, UBXN6, UBXN7, UBXN8, UCA1, UCHL3, UCHL5, UCKL1, UCP2, UEVLD, UFD1-AS1, UFL1, UFSP1,
UFSP2, UGCG, UGDH, UGDH-AS1, UGT1A6, UGT2B11, UGT2B15, UHRF1, UICLM, UIMC1, ULK1, ULK3, ULK4, UMODL1, UNC13D, UNC45A, UNC50, UNC5A, UNC79, UNC93B1, UNG, UNK, UNKL, UNKL-AS1, UPF1,
UPF2, UPF3A, UPF3B, UPK3A, UPK3B, UPP1, UPRT, UQCC1, UQCC2, UQCC4, UQCC6, UQCR10, UQCRB, UQCRC2, UQCRFS1-DT, UQCRH, UQCRQ, URAHP, URB1, URGCP, URGCP-MRPS24, URM1, UROS, USF1, USF2,
USH1G, USHBP1, USP1, USP10, USP12, USP16, USP19, USP20, USP22, USP25, USP28, USP3, USP3-AS1, USP32, USP33, USP34-DT, USP35, USP36, USP37, USP38, USP38-DT, USP39, USP4, USP40, USP43,
USP46, USP48, USP5, USP53, USP6NL, USP7, USP9X, USPL1, UTP15, UTP18, UTP20, UTP25, UTP3, UTRN, UTS2B, UVRAG, UVSSA, UXS1, UXT-AS1, VAC14, VAMP1, VAMP3, VAMP5, VAMP7, VAMP8,
VANGL1, VAPA, VAPB, VARS2, VASH1, VASN, VASP, VAT1, VAV2, VAV3, VAV3-AS1, VAX2, VCAM1, VCF1, VCF2, VCL, VCP, VCPIP1, VDAC2, VDAC3, VDR, VEGFA, VEPH1, VGF, VHL,
VILL, VIM, VIM-AS1, VIRMA, VIRMA-DT, VKORC1, VLDLR-AS1, VMA12, VMA21, VMP1, VNN3P, VOPP1, VPS11, VPS13A, VPS13A-AS1, VPS13C, VPS18, VPS25, VPS26A, VPS26C, VPS28, VPS29, VPS33A, VPS33B, VPS33B-DT,
VPS35L, VPS37A, VPS37B, VPS37C, VPS37D, VPS4A, VPS4B, VPS51, VPS52, VPS54, VPS72, VPS8, VPS9D1, VPS9D1-AS1, VRK1, VRK3, VRTN, VSIG10, VSIG2, VTA1, VTRNA1-2, VWA2, VWA3A, VWA3B, VWA5B2,
VWA7, VWA8, VWA8-AS1, VWCE, VWDE, WAC, WARS1, WARS2, WARS2-AS1, WAS, WASF1, WASH6P, WASHC2C, WASHC2FP, WASHC5, WASL, WASL-DT, WBP2, WBP4, WDCP, WDFY2, WDHD1, WDR1, WDR12, WDR13,
WDR17, WDR19, WDR20, WDR24, WDR25, WDR27, WDR3, WDR31, WDR33, WDR35, WDR35-DT, WDR37, WDR4, WDR41, WDR43, WDR45, WDR45B, WDR53, WDR55, WDR59, WDR6, WDR70, WDR73, WDR74, WDR81,
WDR87, WDR89, WDR90, WDR91, WDSUB1, WDTC1, WEE1, WFDC3, WFIKKN1, WFS1, WIPI1, WIPI2, WNK1, WNT1, WNT10A, WNT16, WNT2, WNT3, WNT4, WNT5B, WRAP53, WRAP73, WSB2, WT1, WTAP,
WWC1, WWC2, WWP1, WWP2, XBP1, XKRX, XPA, XPC, XPNPEP1, XPNPEP3, XPO6, XPO7, XPOT, XRCC1, XRCC2, XRCC3, XRCC4, XRCC5, XRCC6, XRN2, XRRA1, XTBD1, XXYLT1, XXYLT1-AS1, XYLB,
XYLT1, YAE1, YAE1-DT, YAF2, YAP1, YARS1, YBEY, YBX3, YDJC, YES1, YIF1A, YIF1B, YIPF1, YIPF3, YIPF4, YIPF5, YJU2, YJU2B, YKT6, YLPM1, YME1L1, YOD1, YPEL1, YPEL5, YRDC,
YTHDC1, YTHDF1, YTHDF3, YWHAB, YWHAQ, YWHAZ, YY1, YY1AP1, Y_RNA, Z82185.1, Z82196.1, Z82244.2, Z83851.2, Z93241.1, Z93930.2, Z93930.3, Z95114.4, Z99572.1, Z99774.1, ZAP70, ZBED11, ZBED4, ZBED5-AS1, ZBED6, ZBED8,
ZBED8L, ZBTB10, ZBTB11, ZBTB14, ZBTB20, ZBTB26, ZBTB35, ZBTB37, ZBTB38, ZBTB4, ZBTB40, ZBTB41, ZBTB42, ZBTB44-DT, ZBTB45, ZBTB49, ZBTB5, ZBTB7A, ZC2HC1C, ZC3H10, ZC3H11A, ZC3H12A, ZC3H13, ZC3H14, ZC3H15,
ZC3H18, ZC3H3, ZC3H4, ZC3H6, ZC3H7A, ZC3H8, ZC3HAV1, ZC3HC1, ZCCHC2, ZCCHC24, ZCCHC4, ZCCHC8, ZCWPW1, ZDHHC1, ZDHHC11, ZDHHC12, ZDHHC14, ZDHHC16, ZDHHC17, ZDHHC18, ZDHHC1P1, ZDHHC20, ZDHHC20P1, ZDHHC20P2, ZDHHC22,
ZDHHC4, ZDHHC5, ZEB1, ZER1, ZFAND1, ZFAND2A, ZFAND2A-DT, ZFAND2B, ZFAND4, ZFAT, ZFC3H1, ZFP1, ZFP14, ZFP36L1, ZFP57, ZFP62, ZFP64, ZFP90, ZFPL1, ZFTRAF1, ZFX, ZFX-AS1, ZFYVE1, ZFYVE16, ZFYVE19,
ZFYVE21, ZFYVE26, ZFYVE27, ZFYVE28, ZG16B, ZGPAT, ZGRF1, ZHX1, ZHX1-C8orf76, ZHX2, ZHX3, ZKSCAN1, ZKSCAN2, ZKSCAN2-DT, ZMAT3, ZMAT5, ZMIZ1-AS1, ZMIZ2, ZMYM6, ZMYND11, ZMYND19, ZMYND8, ZNF10, ZNF101, ZNF112,
ZNF114, ZNF12, ZNF136, ZNF14, ZNF140, ZNF143, ZNF143-AS1, ZNF146, ZNF155, ZNF16, ZNF160, ZNF165, ZNF169, ZNF174, ZNF180, ZNF181, ZNF184, ZNF185, ZNF189, ZNF19, ZNF195, ZNF2, ZNF207, ZNF211, ZNF213,
ZNF213-AS1, ZNF217, ZNF219, ZNF221, ZNF223, ZNF224, ZNF225, ZNF225-AS1, ZNF226, ZNF227, ZNF23, ZNF230, ZNF230-DT, ZNF232, ZNF232-AS1, ZNF233, ZNF235, ZNF248, ZNF250, ZNF251, ZNF252P, ZNF256, ZNF26, ZNF260, ZNF263,
ZNF268, ZNF276, ZNF281, ZNF282, ZNF284, ZNF286A, ZNF287, ZNF292, ZNF296, ZNF3, ZNF302, ZNF318, ZNF319, ZNF32, ZNF322, ZNF324, ZNF329, ZNF331, ZNF333, ZNF334, ZNF335, ZNF337, ZNF337-AS1, ZNF33A, ZNF341,
ZNF341-AS1, ZNF354A, ZNF354B, ZNF358, ZNF366, ZNF37BP, ZNF384, ZNF385A, ZNF394, ZNF395, ZNF397, ZNF398, ZNF408, ZNF41, ZNF410, ZNF414, ZNF417, ZNF418, ZNF420, ZNF425, ZNF433-AS1, ZNF436-AS1, ZNF438, ZNF44, ZNF442,
ZNF444, ZNF446, ZNF45, ZNF451, ZNF460, ZNF460-AS1, ZNF461, ZNF467, ZNF473, ZNF473-AS1, ZNF48, ZNF483, ZNF484, ZNF487, ZNF488, ZNF490, ZNF491, ZNF496, ZNF497, ZNF500, ZNF510, ZNF511, ZNF512, ZNF512B, ZNF513,
ZNF514, ZNF517, ZNF518A, ZNF519P4, ZNF524, ZNF526, ZNF527, ZNF529, ZNF529-AS1, ZNF530, ZNF540, ZNF544, ZNF546, ZNF548, ZNF549, ZNF550, ZNF552, ZNF554, ZNF555, ZNF557, ZNF558, ZNF561, ZNF561-AS1, ZNF564, ZNF565,
ZNF567, ZNF568, ZNF569, ZNF57, ZNF570, ZNF571, ZNF576, ZNF579, ZNF586, ZNF587, ZNF592, ZNF593, ZNF598, ZNF600, ZNF605, ZNF606, ZNF606-AS1, ZNF608, ZNF614, ZNF620, ZNF621, ZNF622, ZNF624, ZNF627, ZNF629,
ZNF638, ZNF639, ZNF641, ZNF644, ZNF646, ZNF652, ZNF652-AS1, ZNF653, ZNF655, ZNF664, ZNF668, ZNF669, ZNF674, ZNF674-AS1, ZNF682, ZNF683, ZNF687, ZNF689, ZNF696, ZNF697, ZNF7, ZNF700, ZNF703, ZNF708, ZNF713,
ZNF721, ZNF740, ZNF746, ZNF747, ZNF747-DT, ZNF749, ZNF76, ZNF761, ZNF766, ZNF767P, ZNF768, ZNF77, ZNF771, ZNF775, ZNF778, ZNF778-DT, ZNF782, ZNF786, ZNF79, ZNF790, ZNF791, ZNF799, ZNF8, ZNF8-DT, ZNF8-ERVK3-1,
ZNF800, ZNF804B, ZNF805, ZNF816, ZNF816-ZNF321P, ZNF818P, ZNF821, ZNF823, ZNF829, ZNF83, ZNF833P, ZNF84, ZNF84-DT, ZNF845, ZNF862, ZNF875, ZNF891, ZNF892, ZNG1A, ZNG1E, ZNHIT1, ZNHIT2, ZNHIT6, ZNRF1, ZNRF3,
ZP3, ZRANB2-DT, ZRANB3, ZSCAN1, ZSCAN12, ZSCAN18, ZSWIM3, ZSWIM6, ZSWIM8, ZWILCH, ZWINT, ZXDC, ZZEF1, ZZZ3

Factor: ETV2 (ETS variant transcription factor 2)
